Organism: Mus musculus
Source: miEAA, NPInter mature

microRNAs (1):
mmu-miR-139-5p

microRNA set: NONMMUG019048
